# LINC00294

Organism: Homo sapiens
Source: miEAA, NPInter mature

microRNAs (22):
hsa-miR-489-3p, hsa-miR-877-3p, hsa-miR-29b-2-5p, hsa-miR-196b-3p, hsa-miR-542-3p, hsa-miR-3529-5p, hsa-miR-455-3p, hsa-miR-3139, hsa-miR-103a-2-5p, hsa-miR-28-3p, hsa-miR-6893-3p, hsa-miR-130a-3p, hsa-miR-136-3p, hsa-miR-409-5p, hsa-miR-147b-3p, hsa-miR-379-3p, hsa-miR-708-3p, hsa-miR-370-3p, hsa-miR-23a-3p, hsa-miR-23c, hsa-miR-23b-3p, hsa-miR-186-3p
